# Inflammation

Organism: Mus musculus
Source: miEAA, miRWalk Diseases mature

microRNAs (8):
- mmu-miR-127-3p
- mmu-miR-135b-5p
- mmu-miR-146a-5p
- mmu-miR-155-5p
- mmu-miR-223-3p
- mmu-miR-298-5p
- mmu-miR-351-5p
- mmu-miR-706
